RPS11 (Homo sapiens): relations recorded in MSigDB transcription factor motif sets

RPS11 has its expression controlled by GABPA; GABPB2; MYC.